Brush cell (Tuft cell), Airway epithelium
Homo sapiens, CellMarker 2.0

Cell Ontology: CL:0002204
Papers: Regulation of immune responses by the airway epithelial cell landscape. Nature reviews. Immunology 2021 (PMID 33442032) | Single-cell longitudinal analysis of SARS-CoV-2 infection in human airway epithelium identifies target cells, alterations in gene expression, and cell state changes. PLoS biology 2021 (PMID 33730024)
Tissue: Airway epithelium
Condition: normal

Marker genes (8):
- ASCL2 (achaete-scute family bHLH transcription factor 2): review (PMID 33442032)
- AVIL (advillin): experiment (PMID 33730024)
- DCLK1 (doublecortin like kinase 1): review (PMID 33442032)
- GNAT3 (G protein subunit alpha transducin 3): experiment (PMID 33730024)
- IRAG2 (inositol 1,4,5-triphosphate receptor associated 2): reported as LRMP; review (PMID 33442032)
- POU2F3 (POU class 2 homeobox 3): experiment (PMID 33730024); review (PMID 33442032)
- RGS13 (regulator of G protein signaling 13): review (PMID 33442032)
- TRPM5 (transient receptor potential cation channel subfamily M member 5): experiment (PMID 33730024)
